Organism: Homo sapiens
Source: KEA3, Cheng.PPI library
Content: binding partners compiled by Cheng and colleagues

Interacting proteins (10):
- HDAC1 (histone deacetylase 1)
- PLK1 (polo like kinase 1)
- CIB1 (calcium and integrin binding 1)
- MPP3 (MAGUK p55 scaffold protein 3)
- DLGAP4 (DLG associated protein 4)
- CPAP (centrosome assembly and centriole elongation protein)
- HDAC2 (histone deacetylase 2)
- ELP1 (elongator acetyltransferase complex subunit 1)
- NEDD4 (NEDD4 E3 ubiquitin protein ligase)
- CASK (calcium/calmodulin dependent serine protein kinase)

Kinase: PLK2 (polo like kinase 2)
